# KATOIII

Organism: Homo sapiens
Source: Harmonizome dataset COSMIC Cell Line Gene CNV Profiles
Set type: cell line
Association: gene-cell line associations by copy number variation of gene across cell lines
Measurement: copy number variation by microarray

High copy number (11):
- CPXM2 (carboxypeptidase X, M14 family member 2)
- PLPP4 (phospholipid phosphatase 4)
- GPR26 (G protein-coupled receptor 26)
- FGFR2 (fibroblast growth factor receptor 2)
- ULK4 (unc-51 like kinase 4)
- CTNNB1 (catenin beta 1)
- NSFP1 (N-ethylmaleimide-sensitive factor pseudogene 1)
- LRRC37A2 (leucine rich repeat containing 37 member A2)
- LRRC37A (leucine rich repeat containing 37A)
- NSF (N-ethylmaleimide sensitive factor, vesicle fusing ATPase)
- ARL17A (ARF like GTPase 17A)

Low copy number (8):
MPDU1, SOX15, FXR2, SAT2, SHBG, ATP1B2, TP53, BTNL3
